# brain ischemia

Organism: Drosophila melanogaster
Source: Alliance of Genome Resources disease annotations
Evidence codes: IEA electronic annotation

An ischemia that is characterized by insufficient blood flow to the brain to meet metabolic demand.

Associated genes (149):
- 14-3-3zeta (14-3-3zeta): marker via orthology, IEA based on Ywhab (Rno)
- Actbeta (Activin-beta): implicated via orthology, IEA based on INHBA (Hsa) | marker via orthology, IEA based on Inhba (Rno); IEA based on INHBA (Hsa)
- Adk1 (Adenosine kinase 1): marker via orthology, IEA based on Adk (Rno)
- Adk2 (Adenosine kinase 2): marker via orthology, IEA based on Adk (Rno)
- AdoR (Adenosine receptor): marker via orthology, IEA based on Adora1 (Rno)
- AIF (Apoptosis inducing factor): marker via orthology, IEA based on Aifm1 (Rno)
- Akt (Akt kinase): marker via orthology, IEA based on Akt1 (Rno)
- Appl (beta amyloid protein precursor-like): marker via orthology, IEA based on App (Rno)
- Ask1 (Apoptotic signal-regulating kinase 1): marker via orthology, IEA based on Map3k5 (Rno)
- AstC-R2 (Allatostatin C receptor 2): marker via orthology, IEA based on Oprm1 (Rno)
- Atg6 (Autophagy-related 6): marker via orthology, IEA based on Becn1 (Rno)
- betaTub56D (beta-Tubulin at 56D): implicated via orthology, IEA based on TUB2 (Sce)
- betaTub60D (beta-Tubulin at 60D): implicated via orthology, IEA based on TUB2 (Sce)
- betaTub85D (beta-Tubulin at 85D): implicated via orthology, IEA based on TUB2 (Sce)
- betaTub97EF (beta-Tubulin at 97EF): implicated via orthology, IEA based on TUB2 (Sce)
- BNIP3 (BNIP3): marker via orthology, IEA based on Bnip3l (Rno)
- bsk (basket): implicated via orthology, IEA based on Mapk8 (Rno)
- Calx (Na/Ca-exchange protein): marker via orthology, IEA based on Slc8a1 (Rno), Slc8a2 (Rno), Slc8a3 (Rno) | implicated via orthology, IEA based on Slc8a1 (Rno)
- Cat (Catalase): implicated via orthology, IEA based on CAT (Hsa), Cat (Rno)
- CatB (Catalase B): implicated via orthology, IEA based on CAT (Hsa), Cat (Rno)
- cd (cardinal): marker via orthology, IEA based on Mpo (Rno)
- Cdk5 (Cyclin-dependent kinase 5): implicated via orthology, IEA based on Cdk5 (Rno)
- Cdk5alpha (Cdk5 activator-like protein): implicated via orthology, IEA based on Cdk5r1 (Rno)
- CG10226 (uncharacterized protein): marker via orthology, IEA based on Abcb1b (Rno)
- CG10748 (uncharacterized protein): implicated via orthology, IEA based on Mdh2 (Rno)
- CG10749 (uncharacterized protein): implicated via orthology, IEA based on Mdh2 (Rno)
- CG12069 (uncharacterized protein): marker via orthology, IEA based on Prkaca (Rno), Prkacb (Rno)
- CG13950 (uncharacterized protein): marker via orthology, IEA based on Lgals3 (Rno)
- CG14740 (uncharacterized protein): implicated via orthology, IEA based on Cs (Rno)
- CG30016 (uncharacterized protein): marker via orthology, IEA based on Ttr (Rno)
- CG41520 (uncharacterized protein): implicated via orthology, IEA based on ANGPT1 (Hsa)
- Clk (Clock): marker via orthology, IEA based on Clock (Rno)
- CrebB (Cyclic-AMP response element binding protein B): marker via orthology, IEA based on Creb1 (Rno)
- CRMP (Collapsin Response Mediator Protein): marker via orthology, IEA based on Dpysl2 (Rno)
- CtsB (Cathepsin B): marker via orthology, IEA based on Ctsb (Rno)
- CtsL1 (Cathepsin L1): marker via orthology, IEA based on Ctsl (Rno)
- CtsL4 (Cathepsin L4): marker via orthology, IEA based on Ctsl (Rno)
- cyc (cycle): marker via orthology, IEA based on Bmal1 (Rno)
- cysu (Curly Su): marker via orthology, IEA based on Mpo (Rno)
- Dark (Death-associated APAF1-related killer): marker via orthology, IEA based on Apaf1 (Rno)
- daw (dawdle): marker via orthology, IEA based on Inhba (Rno)
- Daxx (Daxx-like protein): implicated via orthology, IEA based on Daxx (Rno)
- Dcp-1 (Death caspase-1): implicated via orthology, IEA based on Casp3 (Rno)
- Decay (Death executioner caspase related to Apopain/Yama): implicated via orthology, IEA based on Casp3 (Rno) | marker via orthology, IEA based on Casp3 (Rno), Casp6 (Rno)
- Dg (Dystroglycan): marker via orthology, IEA based on Dag1 (Rno)
- Dop2R (Dopamine 2-like receptor): marker via orthology, IEA based on Drd2 (Rno)
- dpp (decapentaplegic): marker via orthology, IEA based on Bmp4 (Rno)
- Drice (Death related ICE-like caspase): implicated via orthology, IEA based on Casp3 (Rno)
- Drip (drip): marker via orthology, IEA based on Aqp4 (Rno), Aqp5 (Rno)
- Eglp1 (Entomoglyceroporin 1): marker via orthology, IEA based on Aqp4 (Rno), Aqp5 (Rno)
- Eglp2 (Entomoglyceroporin 2): marker via orthology, IEA based on Aqp4 (Rno), Aqp5 (Rno)
- Eglp3 (Entomoglyceroporin 3): marker via orthology, IEA based on Aqp4 (Rno), Aqp5 (Rno)
- Eglp4 (Entomoglyceroporin 4): marker via orthology, IEA based on Aqp4 (Rno), Aqp5 (Rno)
- Ent1 (Equilibrative nucleoside transporter 1): implicated via orthology, IEA based on Slc29a1 (Rno)
- Eph (Eph receptor tyrosine kinase): marker via orthology, IEA based on Epha4 (Rno)
- Ero1L (Endoplasmic reticulum oxidoreductin-1-like): marker via orthology, IEA based on Ero1a (Rno)
- Fadd (Fas-associated death domain): marker via orthology, IEA based on Fadd (Rno)
- Fak (Focal adhesion kinase): implicated via orthology, IEA based on Ptk2b (Rno)
- Fer1HCH (Ferritin 1 heavy chain homologue): marker via orthology, IEA based on Fth1 (Rno)
- Fer3HCH (Ferritin 3 heavy chain homologue): marker via orthology, IEA based on Fth1 (Rno)
- foxo (forkhead box, sub-group O): marker via orthology, IEA based on Foxo3 (Rno)
- Fs (Follistatin): marker via orthology, IEA based on Fst (Rno)
- fw (furrowed): implicated via orthology, IEA based on SELE (Hsa)
- Gat (GABA transporter): implicated via orthology, IEA based on Slc6a1 (Rno)
- gbb (glass bottom boat): marker via orthology, IEA based on Bmp6 (Rno)
- Gdh (Glutamate dehydrogenase): marker via orthology, IEA based on Glud1 (Rno)
- Gel (Gelsolin): marker via orthology, IEA based on GSN (Hsa)
- GluRIA (Glutamate receptor IA): implicated via orthology, IEA based on Gria1 (Mmu)
- GluRIB (Glutamate receptor IB): implicated via orthology, IEA based on Gria1 (Mmu)
- Gria1: implicated, CEA (P{UAS-mGria1.Lc}unspecified) PMID:28720827; CEC (P{UAS-mGria1.Lc}unspecified) PMID:28720827
- HDAC3 (Histone deacetylase 3): marker via orthology, IEA based on Hdac3 (Rno)
- Ho (Heme oxygenase): marker via orthology, IEA based on Hmox1 (Rno)
- Hsc70-1 (Heat shock protein 70 cognate 1): marker via orthology, IEA based on Hspa1b (Rno), Hspa8 (Rno) | implicated via orthology, IEA based on Hspa1a (Rno)
- Hsc70-4 (Heat shock protein 70 cognate 4): marker via orthology, IEA based on Hspa1b (Rno), Hspa8 (Rno) | implicated via orthology, IEA based on Hspa1a (Rno)
- Hsc70-5 (Heat shock protein 70 cognate 5): marker via orthology, IEA based on Hspa9 (Rno)
- Hsp83 (Heat shock protein 83): marker via orthology, IEA based on HSP90AA1 (Hsa)
- Ih (I[[h]] channel): marker via orthology, IEA based on Hcn1 (Rno), Hcn2 (Rno)
- inaC (inactivation no afterpotential C): marker via orthology, IEA based on Prkca (Rno)
- Irp-1A (Iron regulatory protein 1A): marker via orthology, IEA based on Aco1 (Rno), Ireb2 (Rno)
- Irp-1B (Iron regulatory protein 1B): marker via orthology, IEA based on Aco1 (Rno), Ireb2 (Rno)
- kay (kayak): marker via orthology, IEA based on Fos (Rno)
- kdn (knockdown): implicated via orthology, IEA based on Cs (Rno)
- kon (kon-tiki): marker via orthology, IEA based on Cspg4 (Rno)
- Lon (Lon protease): implicated via orthology, IEA based on Lonp1 (Rno)
- MBD-like (Methyl-CpG binding domain protein-like): marker via orthology, IEA based on Mbd2 (Rno)
- Mcm2 (Minichromosome maintenance 2): marker via orthology, IEA based on Mcm2 (Rno)
- Mdh2 (Malate dehydrogenase 2): implicated via orthology, IEA based on Mdh2 (Rno)
- Mdr49 (Multi drug resistance 49): marker via orthology, IEA based on Abcb1b (Rno)
- Mdr50 (Multi drug resistance 50): marker via orthology, IEA based on Abcb1b (Rno)
- Mdr65 (Multi drug resistance 65): marker via orthology, IEA based on Abcb1b (Rno)
- Mkp3 (Mitogen-activated protein kinase phosphatase 3): marker via orthology, IEA based on Dusp6 (Rno)
- Mmp2 (Matrix metalloproteinase 2): marker via orthology, IEA based on Mmp14 (Rno)
- Mvl (Malvolio): marker via orthology, IEA based on Slc11a2 (Rno)
- N (Notch): implicated via orthology, IEA based on Notch3 (Rno)
- Naglu (N-acetyl-alpha-glucosaminidase): marker via orthology, IEA based on Naglu (Rno)
- Nmdar1 (NMDA receptor 1): marker via orthology, IEA based on Grin1 (Rno)
- Nmdar2 (NMDA receptor 2): marker via orthology, IEA based on Grin2a (Rno), Grin2b (Rno)
- Nos (Nitric oxide synthase): marker via orthology, IEA based on Nos1 (Rno) | implicated via orthology, IEA based on Nos1 (Rno), Nos3 (Rno)
- Oda (Ornithine decarboxylase antizyme): marker via orthology, IEA based on Oaz1 (Rno)
- Ork1 (Open rectifier K[+] channel 1): marker via orthology, IEA based on Kcnk10 (Rno), Kcnk2 (Rno)
- Pak (p21-activated kinase): marker via orthology, IEA based on Pak1 (Rno)
- para (paralytic): marker via orthology, IEA based on Scn5a (Rno)
- PCNA (Proliferating cell nuclear antigen): marker via orthology, IEA based on Pcna (Rno)
- PCNA2 (Proliferating cell nuclear antigen 2): marker via orthology, IEA based on Pcna (Rno)
- Pka-C1 (Protein kinase, cAMP-dependent, catalytic subunit 1): marker via orthology, IEA based on Prkaca (Rno), Prkacb (Rno)
- Pka-C2 (Protein kinase, cAMP-dependent, catalytic subunit 2): marker via orthology, IEA based on Prkaca (Rno), Prkacb (Rno)
- Pkc53E (Protein C kinase 53E): marker via orthology, IEA based on Prkca (Rno)
- Pkcdelta (Protein kinase C delta): implicated via orthology, IEA based on Prkcd (Rno)
- ple (pale): marker via orthology, IEA based on Th (Rno)
- pll (pelle): marker via orthology, IEA based on Irak1 (Rno), Irak4 (Rno)
- PPP1R15 (Protein phosphatase 1 regulatory subunit 15): marker via orthology, IEA based on Ppp1r15a (Rno)
- Prip (prip): marker via orthology, IEA based on Aqp5 (Rno)
- Ptp99A (Protein tyrosine phosphatase 99A): marker via orthology, IEA based on Ptprz1 (Rno)
- put (punt): marker via orthology, IEA based on ACVR2B (Hsa)
- Pvf1 (PDGF- and VEGF-related factor 1): marker via orthology, IEA based on Pdgfb (Rno)
- Pvr (PDGF- and VEGF-receptor related): implicated via orthology, IEA based on Kdr (Rno)
- Pxd (Peroxidase): marker via orthology, IEA based on Mpo (Rno)
- pyd (polychaetoid): marker via orthology, IEA based on Tjp1 (Rno)
- qua (quail): marker via orthology, IEA based on GSN (Hsa)
- Rbp6 (RNA-binding protein 6): marker via orthology, IEA based on Msi1 (Rno)
- Ret (Ret oncogene): marker via orthology, IEA based on Ret (Rno)
- Rnf146 (Ring finger protein 146): marker via orthology, IEA based on Rnf146 (Rno)
- robo1 (roundabout 1): implicated via orthology, IEA based on Robo1 (Rno)
- robo3 (roundabout 3): implicated via orthology, IEA based on Robo1 (Rno)
- Rrp1 (Recombination repair protein 1): marker via orthology, IEA based on Apex1 (Rno)
- sima (similar): marker via orthology, IEA based on Hif1a (Rno)
- sli (slit): marker via orthology, IEA based on Slit2 (Rno)
- sona (sol narae): marker via orthology, IEA based on Adamts1 (Rno)
- Sos (Son of sevenless): implicated via orthology, IEA based on Sos1 (Rno)
- Spn28Dc (Serpin 28Dc): implicated via orthology, IEA based on SERPINE1 (Hsa), Serpine1 (Rno)
- spoon (spoonbill): marker via orthology, IEA based on Akap1 (Rno)
- sr (stripe): marker via orthology, IEA based on Egr1 (Rno)
- Src42A (Src oncogene at 42A): implicated via orthology, IEA based on Src (Rno)
- stl (stall): marker via orthology, IEA based on Adamts1 (Rno)
- Tak1 (TGF-beta activated kinase 1): marker via orthology, IEA based on Map3k7 (Rno)
- Takl1 (Tak1-like 1): marker via orthology, IEA based on Map3k7 (Rno)
- tau (tau): implicated via orthology, IEA based on Mapt (Rno)
- Tbh (Tyramine beta hydroxylase): marker via orthology, IEA based on Dbh (Rno)
- Tehao (tehao): implicated via orthology, IEA based on TLR4 (Hsa) | marker via orthology, IEA based on Tlr2 (Rno), Tlr4 (Rno)
- Tengl1 (Testis EndoG-Like 1): marker via orthology, IEA based on Endog (Rno)
- Tengl2 (Testis EndoG-Like 2): marker via orthology, IEA based on Endog (Rno)
- Tengl3 (Testis EndoG-Like 3): marker via orthology, IEA based on Endog (Rno)
- Tengl4 (Testis EndoG-Like 4): marker via orthology, IEA based on Endog (Rno)
- TFAM (mitochondrial transcription factor A): marker via orthology, IEA based on Tfam (Rno)
- Tl (Toll): marker via orthology, IEA based on Tlr2 (Rno), Tlr4 (Rno) | implicated via orthology, IEA based on TLR4 (Hsa)
- Toll-9 (Toll-9): marker via orthology, IEA based on Tlr2 (Rno)
- Tollo (tollo): marker via orthology, IEA based on Tlr4 (Rno)
- Tsf2 (Transferrin 2): implicated via orthology, IEA based on TF (Hsa)
- zfh1 (Zn finger homeodomain 1): marker via orthology, IEA based on Zeb2 (Rno)

Further genes annotated to more specific terms (236):
5-HT2B, Acer, Adar, Ak1, Aldh, Ance, Ance-2, Ance-3, Ance-4, Ance-5, Ank, Ank2, AP-1-2beta, APP-BP1, Arc2, Arr1, Arr2, Atf-2, ATPsynbeta, Axn, Bhmt, btl, Ca-Ma2d, cact, CaMKII,
Cbl, Cbs, Cdlc2, CG10116, CG10163, CG10621, CG11241, CG13133, CG13282, CG1688, CG17271, CG18258, CG18641, CG2201, CG2493, CG32264, CG32271, CG32683, CG33159, CG3328, CG34354, CG34355, CG34448, CG3788, CG43366,
CG4461, CG5162, CG5665, CG6330, CG6431, CG7140, CG7497, CG7560, CG7882, CG9010, cnc, Crtc, CycH, Cyp18a1, Cyp303a1, Cyp304a1, Cyp305a1, Cyp9b1, Cyp9b2, Cyp9c1, Cyp9f2, Cyp9f3, Cyp9h1, D, Dcr-1,
Delta, Dh31-R, DJ-1alpha, dj-1beta, DNAlig3, dnc, Drep4, Dsp1, Eaat2, EcR, Ercc1, esc, escl, exd, Fas2, Fmr1, fzo, Gad1, Gapdh1, Gapdh2, Glut1, Got1, Gpxl, Gs1, Gs2,
gskt, HDAC4, hec, hh, His2A:CG31618, His2A:CG33808, His2A:CG33814, His2A:CG33817, His2A:CG33820, His2A:CG33823, His2A:CG33826, His2A:CG33829, His2A:CG33832, His2A:CG33835, His2A:CG33838, His2A:CG33841, His2A:CG33844, His2A:CG33847, His2A:CG33850, His2A:CG33853, His2A:CG33856, His2A:CG33859, His2A:CG33862, His2A:CG33865, hop,
hppy, Hrb87F, Hrb98DE, Hsc70-3, Hsf, Hsp110, hth, htl, HtrA2, htt, if, IKKbeta, ind, Irk3, ItgaPS4, Itpr, Jra, key, knk, krz, Lam, LamC, lap, lqf, lz,
Marf, Mcr, Mkk4, Mo25, Mrtf, mTor, Myb, mys, Ncc69, ND-B16.6, nec, nej, Nf1, NKCC, Nrx-1, Ogg1, Opa1, Parg, Parp1, phtm, PlexB, PMCA, Pten, Pu, Rab3-GEF,
Rack1, Rbfox1, rl, robo2, Roe1, Rox8, RpL28, RpS6, run, RunxA, RunxB, sax, scb, sgg, sgll, Sin3A, Sirt1, Sirt6, slbo, smo, Sod1, Sod2, Sod3, sphe, Spn,
Spn27A, Spn28B, Spn28Da, Spn28F, Spn31A, Spn38F, Spn42Dc, Spn42Dd, Spn43Aa, Spn47C, Spn53F, Spn55B, Spn85F, Spn88Ea, Spn88Eb, sqd, ss, Stat92E, stol, Su(var)3-3, Sur, sut2, Tango11, Tom40, tomboy40,
toy, trio, trv, trx, Ts, VGlut, vn, wdb, Wnk, XRCC1, Zw

Identifier: DOID:2316
Synonyms: brain ischemias; Cerebral Hypoperfusion; cerebral ischemia; Cerebral Ischemias; Ischaemic encephalopathy; ischemic encephalopathies
Parent terms: is a ischemia; is a cerebrovascular disease
Child terms with annotated genes: transient cerebral ischemia (172); brain infarction (186); Brain Hypoxia-Ischemia (1)
